Organism: Drosophila melanogaster
Source: Gene Ontology annotations
Aspect: biological process
Evidence codes: IBA biological aspect of ancestor; IEA electronic annotation; IMP mutant phenotype; ISM sequence model; ISS sequence or structural similarity; NAS non-traceable author statement

Genes annotated directly (8):
- CG4704 (uncharacterized protein): involved in, IBA
- Pdzd8 (PDZ domain containing 8): involved in, IEA; IBA
- EMRE (Essential MCU regulator): involved in, IMP PMID:27099988; NAS PMID:31042479; IEA; IBA
- MCU: involved in, IMP PMID:27099988; NAS PMID:31042479; IEA; IBA
- sesB (stress-sensitive B): involved in, IMP PMID:20009008
- MICU1: involved in, NAS PMID:31042479; IBA
- MICU3: involved in, NAS PMID:31042479; IBA
- CG14744 (uncharacterized protein): involved in, ISS

Shown not to apply (1):
- CG43321 (uncharacterized protein): involved in, ISM

Complexes and other annotated entities (1):
- Mitochondrial calcium uniporter complex: involved in, NAS PMID:31042479

GO term: mitochondrial calcium ion homeostasis
Any process involved in the maintenance of an internal steady state of calcium ions within the cytoplasm of a cell or between mitochondria and their surroundings.
Identifier: GO:0051560
Synonyms: calcium ion homeostasis in mitochondria; calcium ion homeostasis in mitochondrion; mitochondrial calcium ion concentration regulation; regulation of calcium ion concentration in mitochondria; regulation of calcium ion concentration in mitochondrion; regulation of mitochondrial calcium ion concentration
Parent terms: is a intracellular calcium ion homeostasis
Child terms with annotated genes: positive regulation of mitochondrial calcium ion concentration (1)
